Organism: Mus musculus
Source: TFLink, small-scale evidence

Targets (1):
- Igf2 (insulin-like growth factor 2): inferred by curator [TRRUST]; PMID 29087512, 20966046

Transcription factor: Ddx5 (DEAD box helicase 5)
